Relations of Homo sapiens ZNF543 in curated interaction databases, through Pathway Commons

ZNF543 interacts with ARHGAP24 (BioGRID) [PMID 36168627]; CENPB (BioGRID) [PMID 33961781]; DUSP14 (BioGRID) [PMID 33961781]; ELAVL1 (BioGRID) [PMID 19322201]; FRMD6 (BioGRID) [PMID 33961781]; JPH1 (BioGRID) [PMID 33961781]; KBTBD7 (BioGRID) [PMID 33961781]; KRTAP10-6 (IntAct/BioGRID) [PMID 32296183]; KRTAP10-7 (IntAct/BioGRID) [PMID 25416956]; MCC (IntAct/BioGRID) [PMID 32296183]; NKTR (BioGRID) [PMID 33961781]; TRIM24 (BioGRID) [PMID 33961781]; TRIM28 (BioGRID) [PMID 33961781]; TRIM39 (BioGRID) [PMID 33961781]; UBTF (BioGRID) [PMID 33961781]; VIRMA (BioGRID) [PMID 29507755]; ZC3H18 (BioGRID) [PMID 33961781]; ZNF324 (BioGRID) [PMID 33961781]; ZNF445 (BioGRID) [PMID 33961781]; ZNF708 (BioGRID) [PMID 33961781].